Organism: Homo sapiens
Source: Harmonizome dataset HPO Gene-Disease Associations
Set type: phenotype
Association: gene-phenotype associations by mapping disease genes to disease phenotypes
Measurement: association by data aggregation

Genes (7):
MT-CO1, MT-CO3, MT-CYB, MT-ND1, MT-ND2, MT-ND5, MT-ND6

Gene set: sudden central visual loss
Link: http://compbio.charite.de/hpoweb/showterm?id=HP:0001117
